Organism: Xenopus tropicalis
Source: Gene Ontology annotations
Aspect: biological process
Evidence codes: IBA biological aspect of ancestor

Genes annotated directly (2):
- zcchc7 (zinc finger, CCHC domain containing 7): involved in, IBA
- exosc10 (exosome component 10): involved in, IBA

GO term: nuclear polyadenylation-dependent snRNA catabolic process
The chemical reactions and pathways occurring in the nucleus and resulting in the breakdown of a small nuclear RNA (snRNA) molecule, initiated by the enzymatic addition of a sequence of adenylyl residues (polyadenylation) at the 3' end the target snRNA.
Identifier: GO:0071037
Parent terms: is a snRNA catabolic process; is a nuclear RNA surveillance
